# definitive erythrocyte differentiation

Organism: Homo sapiens
Source: miEAA, miRPathDB GO Biological process mature

microRNAs (1):
hsa-miR-202-3p
